Gene set: Dilated Cardiomyopathy
Species: Homo sapiens
Database: Enrichr library Elsevier Pathway Collection
Set type: genes taking part in a curated pathway
Resource: http://www.transgene.ru/disease-pathways/

Genes (70):
- SGCG (sarcoglycan gamma)
- MAPK14 (mitogen-activated protein kinase 14)
- PDPK1 (3-phosphoinositide dependent protein kinase 1)
- PPP1R14A (protein phosphatase 1 regulatory inhibitor subunit 14A)
- MAP2K6 (mitogen-activated protein kinase kinase 6)
- NOS2 (nitric oxide synthase 2)
- TGFBR2 (transforming growth factor beta receptor 2)
- TMPO (thymopoietin)
- TRADD (TNFRSF1A associated via death domain)
- IRS1 (insulin receptor substrate 1)
- SMAD2 (SMAD family member 2)
- MMP2 (matrix metallopeptidase 2)
- SMAD3 (SMAD family member 3)
- EMD (emerin)
- GNA11 (G protein subunit alpha 11)
- RHOA (ras homolog family member A)
- TGFBR1 (transforming growth factor beta receptor 1)
- SGCA (sarcoglycan alpha)
- IGF1 (insulin like growth factor 1)
- PLCG1 (phospholipase C gamma 1)
- ACTN2 (actinin alpha 2)
- MAP3K5 (mitogen-activated protein kinase kinase kinase 5)
- GNAS (GNAS complex locus)
- ANKRD1 (ankyrin repeat domain 1)
- ACTC1 (actin alpha cardiac muscle 1)
- MAP2K4 (mitogen-activated protein kinase kinase 4)
- IGF1R (insulin like growth factor 1 receptor)
- TPM1 (tropomyosin 1)
- SLC8A1 (solute carrier family 8 member A1)
- TTN (titin)
- AGTR1 (angiotensin II receptor type 1)
- MYH7 (myosin heavy chain 7)
- MYL3 (myosin light chain 3)
- ACTG1 (actin gamma 1)
- TNNI3 (troponin I3, cardiac type)
- TGFB1 (transforming growth factor beta 1)
- TRAF2 (TNF receptor associated factor 2)
- RYR2 (ryanodine receptor 2)
- DAXX (death domain associated protein)
- LAMA4 (laminin subunit alpha 4)
- PLN (phospholamban)
- CMD1F
- DAG1 (dystroglycan 1)
- VCL (vinculin)
- MAP3K14 (mitogen-activated protein kinase kinase kinase 14)
- ATP2A2 (ATPase sarcoplasmic/endoplasmic reticulum Ca2+ transporting 2)
- SGCB (sarcoglycan beta)
- TNF (tumor necrosis factor)
- TIMP1 (TIMP metallopeptidase inhibitor 1)
- GNAQ (G protein subunit alpha q)
- MYH6 (myosin heavy chain 6)
- MAPK8 (mitogen-activated protein kinase 8)
- MAP3K7 (mitogen-activated protein kinase kinase kinase 7)
- TCAP (titin-cap)
- TNNC1 (troponin C1, slow skeletal and cardiac type)
- MYL2 (myosin light chain 2)
- SMAD4 (SMAD family member 4)
- DMD (dystrophin)
- CACNA1C (calcium voltage-gated channel subunit alpha1 C)
- LMNA (lamin A/C)
- SGCD (sarcoglycan delta)
- TNNT2 (troponin T2, cardiac type)
- MMP9 (matrix metallopeptidase 9)
- ADRB1 (adrenoceptor beta 1)
- LAMA2 (laminin subunit alpha 2)
- TNFRSF1A (TNF receptor superfamily member 1A)
- MYBPC3 (myosin binding protein C3)
- CSRP3 (cysteine and glycine rich protein 3)
- NFKBIA (NFKB inhibitor alpha)
- ROCK1 (Rho associated coiled-coil containing protein kinase 1)
